Organism: Schizosaccharomyces pombe
Source: PomBase single-locus phenotype annotations

Genes whose perturbation gives this phenotype (1):
- pabp (major poly(A) binding protein Pabp/Pab1): pabp-RRM3mut (amino_acid_mutation, Not assayed or wild type, gel electrophoresis) PMID:29932902; pabp-RRM1mut (amino_acid_mutation, Not assayed or wild type, gel electrophoresis) PMID:29932902; pabp-RRM2mut (amino_acid_mutation, Not assayed or wild type, gel electrophoresis) PMID:29932902

Phenotype: decreased poly(A)-specific ribonuclease activity
A molecular function phenotype in which the observed rate of poly(A)-specific ribonuclease activity is decreased.
Identifier: FYPO:0006788
Synonyms: reduced poly(A)-specific ribonuclease activity
Parent terms: is a decreased catalytic activity; is a abnormal poly(A)-specific ribonuclease activity
